Organism: Mus musculus
Source: Enrichr library MGI Mammalian Phenotype 2017
Set type: genes associated with a phenotype

Genes (12):
Adora1, Aldh2, Dolk, Gnao1, Gria2, Lep, Ptger1, Scn10a, Smn1, Sstr4, Tacr1, Trpa1

Gene list: MP:0005407 hyperalgesia
